ZNF17 (zinc finger protein 17)
Homo sapiens, TransmiR v3, ChIP-seq

Level 1: binding at a predicted promoter (4):
- hsa-mir-12136
- hsa-mir-7-3
- hsa-mir-4485
- hsa-mir-4793
